Disease: familial partial lipodystrophy type 4
Species: Danio rerio
Database: Alliance of Genome Resources disease annotations
Description: A familial partial lipodystrophy characterized by autosomal dominant inheritance of loss of subcutaneous adipose tissue primarily from the lower limbs, insulin-resistant diabetes mellitus, hypertriglyceridemia, and hypertension that has material basis in mutation in the PLIN1 gene on chromosome 15q26.
Identifier: DOID:0070205
Synonyms: familial partial lipodystrophy associated with PLIN1 mutations; FPLD4; PLIN1-RELATED CONDITION; PLIN1-related familial partial lipodystrophy; PLIN1-related FPLD
Parent terms: is a familial partial lipodystrophy; is a autosomal dominant disease
Evidence codes: IEA electronic annotation

Associated genes (1):
- plin1 (perilipin 1): implicated via orthology, IEA based on PLIN1 (Hsa)
